Organism: Homo sapiens
Source: miEAA, NPInter mature

microRNAs (8):
hsa-miR-10b-3p, hsa-miR-1236-3p, hsa-miR-136-3p, hsa-miR-141-3p, hsa-miR-155-3p, hsa-miR-200a-3p, hsa-miR-218-1-3p, hsa-miR-649

microRNA set: ZNF248
